Organism: Homo sapiens
Source: miEAA, NPInter precursor

microRNAs (2):
hsa-mir-222 hsa-mir-320a

microRNA set: TOP3A
